Compound: SB-675259-M
Species: Homo sapiens
Database: DSigDB
Evidence: kinase inhibitor profiling, GSK panel

Targets (2):
- CDK2 (cyclin dependent kinase 2): 8.83% of control activity at 1uM
- DYRK1A (dual specificity tyrosine phosphorylation regulated kinase 1A): 6.81% of control activity at 1uM
